Organism: Homo sapiens
Source: PathWhiz, Enrichment Map gene sets

Genes (13):
PGD, RPIA, TKTL1, ALDOB, GPI, RBKS, PRPSAP1, FBP2, H6PD, PFKM, RPE, TALDO1, DERA

Pathway: Pentose Phosphate Pathway
Identifier: PW064563
